Cell type: Fibroblast, Bladder, Bladder Cancer
Species: Homo sapiens
Database: CellMarker 2.0
Cell Ontology: CL:0000057
Papers: An N-Cadherin 2 expressing epithelial cell subpopulation predicts response to surgery, chemotherapy and immunotherapy in bladder cancer. Nature communications 2021 (PMID 34385456)
Tissue: Bladder
Condition: Bladder Cancer

Marker genes (2):
- COL1A1 (collagen type I alpha 1 chain): experiment (PMID 34385456)
- CALD1 (caldesmon 1): experiment (PMID 34385456)
